hypotrichosis 1
Xenopus tropicalis, Alliance of Genome Resources disease annotations

A hypotrichosis that has material basis in a autosomal dominant mutation of the APCDD1 gene on chromosome 18p11.22.

Identifier: DOID:0110698
Synonyms: APCDD1-RELATED CONDITION; hereditary generalized hypotrichosis simplex; hereditary generelized hypotrichosis simplex; hereditary hypotrichosis simplex; HHS; HTS
Parent terms: is a autosomal dominant disease; is a hypotrichosis
Evidence codes: IEA electronic annotation

Associated genes (2):
- snrpe (small nuclear ribonucleoprotein polypeptide E): implicated via orthology, IEA based on SNRPE (Hsa)
- apcdd1 (adenomatosis polyposis coli down-regulated 1): implicated via orthology, IEA based on APCDD1 (Hsa)
